Phenotype: abnormal animal hemisphere morphology
Species: Xenopus laevis
Database: Xenbase phenotype annotations
Description: Any unspecified morphological anomaly of the animal hemisphere, such as, for example, abnormal shape or colour.
Identifier: XPO:0101699
Synonyms: abnormal morphology of animal hemisphere

Genes whose perturbation gives this phenotype (3):
- cdh3.S (cadherin 3 S homeolog): mRNA injection PMID:22328523; morpholino injection PMID:22328523
- fus.S (FUS RNA binding protein S homeolog): morpholino injection PMID:22713872
- cdh3.L (cadherin 3 L homeolog): mRNA injection PMID:22328523; morpholino injection PMID:22328523
